Transcription factor: ZNF285 (zinc finger protein 285)
Species: Homo sapiens
Database: ChEA3 tissue library, lung
Content: genes co-expressed with the factor in samples of this tissue

Co-expressed genes (300):
ALG14, ZNF284, RPS2P45, IBA57, FAM110D, LGI1, PPIAL4G, CTD-2062F14.2, NOVA1, KB-1980E6.2, CELF5, SCLY, RIPPLY3, CDKL1, AC002429.5, MOBP, RP1-296G17.3, FUT2, ADPRHL1, CRB1, RND2, SYT12, TRMT9B, CICP27, OR8B5P,
GCM1, SYCP3, TCEANC, ARK2C, ZNF66, SLITRK2, PCBD2, RP5-928E24.4, GAN, FOXB1, AICDA, CFAP251, SLC25A48, GRIA4, TBR1, RP11-350G24.2, ADAMTS18, RPLP0P2, POM121L9P, CCNDBP1, RP11-628J14.1, HS3ST3B1, OPRK1, GPLD1, ASGR1,
SPMIP5, MSX1, AFMID, NPFFR1, ADRB1, SIX3, AC074141.3, ZNF286B, SFI1, TMPRSS11B, IFNL3P1, STAR, ATP8A2, AC083899.1, AC004386.4, BCL10, ZNF414, ZNF688, CSF2RA, ZNF492, UBE3D, MIR9-1HG, FAM76A, TCEANC2, MYH7B,
FANCD2, ANKS4B, RP1-34L19.1, RP11-638L3.4, AC008686.1, MAS1, DSTNP1, TLCD2, ABC7-42418200C9.1, RPS3AP46, RP11-329N22.2, RASA4B, SLC4A1, EMX2, IL1RAPL1, AMER3, PAK5, LYPD4, RP11-503N18.5, USP27X, KLF15, NIFKP4, RHD, CRX, FKBP9P1,
PCDHGB6, ERLIN2, CCL16, LRRC2, DNAJB5P1, SLC15A1, GDF7, RP11-252A24.2, NTNG2, PSD4, SLC26A4, NKAP, FIS1, CACNA1E, RPS6P21, CNGB1, EXOSC6, CPEB1, PDZD7, TMEM41A, FOXP2, LILRA5, BROX, MDGA2, AC092638.2,
FBXO48, PEAK3, ZNF483, SLC5A5, ZNF320, ANKRD34A, RP11-333E13.4, HINT3, MEIOC, ICA1L, NT5DC3, SCRG1, PPIL6, UBTFL11, TEDDM1, GSTO2, AC007040.11, SRARP, RP11-123C21.2, RBBP8P1, ARIH1, MICA, XPNPEP3, DCAKD, LMOD2,
GPR35, BPNT1, TAF8, SLC25A16, SLC24A4, MTHFD2P1, FOXI2, MAPKBP1, DPP6, RP11-350E12.5, CDH4, ZNF705D, NUGGC, FEM1A, RP11-722G7.1, PROSER3, CRIPT, SKIDA1, HAUS2, GAD2, AFF2, CELF4, EBF1, CORIN, AC004019.10,
ST8SIA1, RNF150, AQR, OR7E148P, PRKN, CTC-479C5.12, REXO1L6P, PXYLP1, FAM197Y9, AC091493.1, ADCYAP1R1, SERAC1, RPL6P21, GPR83, JAKMIP2, CNR2, RP11-12A20.7, BAG4, SRGAP2B, SENP2, SALL4, SLC16A10, PGBD4, DLX6, DAW1,
PCDHB1, RP5-964H19.2, C2orf68, LMX1A, AC013470.8, PSPN, UCN3, TSPAN10, PPARA, DMRTB1, VPS53, BOD1L2, CYP3A4, RP11-324H7.1, ZNF578, EPO, MMS22L, TRIM72, SLC25A45, STRN3, KYNUP3, ZBTB25, HTATSF1P1, CST8, OR4K5,
KLF8P1, GOLGA2P6, ZNF835, DUTP4, MEP1AP4, SLC25A5P9, AC115115.4, OSTM1, IRGC, AC110754.3, CBX1P5, CCDC170, IGKV3OR22-2, RP1-131F15.2, RP11-51E20.1, AC140725.8, CHRNA4, MAFA, RP11-551L14.4, RP11-959F10.5, RP11-558F24.2, ANKRD62, RP11-229P13.2, TECTB, POU5F1B,
CCNC, RBMY2FP, GRID2, RP11-566K19.12, LCE1B, ZNF333, XKR4, MS4A10, SERPINE3, RNFT2, ACTG1P16, NOVA2, AP1S3, DNAL1, SLC29A4P1, AP3B2, SUZ12P1, KXD1, RPL29P2, AC006987.6, GOLGA8S, ZNF268, MTND5P28, SLC30A7, RP11-527L4.9,
CREG2, ZNF200, SCUBE1, ZNF19, RP11-15G8.1, GPR157, ZNF891, TERF2, KLLN, LRP12, ABCC13, RBFOX3, BLTP3A, POU5F1P5, ZNF557, KIN, ZSWIM1, HNF1B, CENPUP2, RPL23AP22, NDE1P2, MARVELD3, KCNMB4, CRPPA, CDH13
